# abnormal retinal pigmentation

Organism: Mus musculus (genes given as human orthologs)
Source: Harmonizome dataset MPO Gene-Phenotype Associations
Set type: phenotype
Association: gene-phenotype associations from phenotyping studies of knockout mice
Measurement: association by various assays depending on phenotype

Genes (64):
ACER1, ACTN4, ALDH16A1, ARHGAP25, ASNS, ATP8A1, B4GALNT3, BLOC1S4, BMP7, CDKN2A, CFAP36, CHM, CRB2, CRX, CSNK2A1, CTNS, DCC, DTNBP1, FAM151B, FGF10, GPR143, HPS3, KDM4D, KITLG, KXD1,
LCA5, LMO7, LYST, MAP3K1, MED1, MERTK, MITF, MRPL10, NDP, NPHP4, PAX2, PDGFC, PEDS1, PIAS2, PMEL, PRIMPOL, PROM1, RETREG3, RHO, RPE65, RTBDN, RUNDC1, SAXO6, SECISBP2, SERPINF1,
SETD4, SETMAR, SIRT1, SLC24A5, SLC30A8, SLC9A8, TCF4, TRAPPC6A, TSFM, VLDLR, VSX2, WHRN, XXYLT1, YDJC

Link: http://www.informatics.jax.org/searches/Phat.cgi?id=MP:0005103
